HOXB2 (homeobox B2)
Homo sapiens, ChEA3, ARCHS4 co-expression library

Content: the 300 genes whose expression follows the factor's most closely across public RNA-seq samples

Co-expressed genes (300):
HOXB3 OR5J2 HOXB6 OR10AK1P HOXB8 HOXB4 HOXB9 CCNT2P1 SCAND1 SPINT3 HOXB5 PFN1 ARL13A OR2B4P SF3A2 DRAP1 HOXA10 NSA2 PTPRCAP HOXA5 FOXD1 SERBP1P2 CLEC11A OR5AS1 ADAMTS2
CLPP UCN IGHVIII-13-1 ZFP36L2 SLX1A MTCO3P42 RNF126 ARL6IP4 LKAAEAR1 YDJC CIZ1 HOXA9 EMD ZNHIT2 SH3BGRL3 EMP3 SSBP4 B2M APOBEC3C HOXC4 GMFG CD52 RBM42 CTSW TRIM53BP
RNFT1 FPGS LYL1 FXYD5 RPL23AP31 LIMD2 PHF19 SZRD1 OR7E19P NRIP1 RALY EVA1B GAGE2E PAICSP6 TRADD STING1 TMUB1 EIF5A TRAC ARHGDIB CCL5 RPL23AP42 RAB5C PIM1 SNRPA
TRBC2 SH2D2A NME4 GADD45GIP1 CEP44 LCK CTHRC1 NOP53 MED15 SDF4 CD3D CRTAP PRAME HOXA7 HOXB7 RPS2 PSMB10 SVIP MCRIP2P1 ATE1OSP IKBIP NFE2 HOXA4 MAF1 IL2RG
CD3E RHOT2 TRABD ABCF2 ABCB10P4 CCDC124 HNRNPUL1 LAGE3 SLC75A1 CST7 HOXA2 RPS2P5 MARCHF4 CPED1 OR9A1P WASH7P TMEM259 TMEM160 TTLL4 FAM117A LTBP3 PPP1R35 PCBP1 PTPN7 TAS2R20
MPG SCARF2 IL32 PPP4C AURKAIP1 GATA2 TRBC1 VIM CD164 PRSS57 MTA2 ARHGDIA PDLIM2 STUB1 ABHD14B DNPH1 ARPC2 FOXF1 SCGB2A2 SF3B4 AVP PKN1 C1QBP CFL1 ADAMTS14
RAVER1 SEPTIN1 AKR1B1P6 LYPLA1P2 HOXB1 OR6B1 FADD SH3GL1 F2R FOXL1 RAD23A INO80E GSTK1 SPINK2 EML3 LOXL1 HSF1 DCAF15 AKT1S1 SNRPFP2 NKG7 TSPAN32 HOXA3 SYDE1 MSN
HMG20B BST2 MRPS34 HOXC6 HOXA6 HMX3 ECEL1P1 EFEMP2 WASH3P MIB2 CKLF RAC2 MXRA8 OR1H1P SELPLG COPE SSX1 RHOXF2 URM1 PRRC2A STRAP POM121 PCED1B CD2 HOXC10
ANKRD63 TBC1D10C FAM30C GTF3A LOXL2 TGFB1 LSM7 DEF6 COL6A1 CREB3L1 JTB CCDC85B EMILIN1 LIME1 UQCRFS1P1 DPP7 CHPF2 PRKCSH ANXA6 CICP13 SPN STK17B ACAP1 SLC39A3 ZNF598
RPS15 CDC37 KRABD3 H1-10 TSPO HLA-H SHTN1 GZMB TSC22D3 STAT5A USP20 NAPRT ATP6V0C ZNF703 GZMM IL27RA CD5 STRADA SIGIRR COL6A2 HCST EIF3G CAVIN1 FAM30B EHD2
MFNG TMEM256-PLSCR3 LGALS1 IDUA PDLIM7 TWF2 CMTM3 SRRT TNFRSF18 GNB2 PXN GABRB3 LTBP4 LY6E RASAL3 ATXN2L SKAP1 UBE2D2 TRGC2 PRR13 TPM4 PSMD3 FMOD RNF166 DAZAP2
AP1M2 ZYX FAM178B LDB1 OR4F7P CLEC2B CD247 SIPA1 CALHM6 FKBP10 CASP8 LAT RPL35P2 CLASRP ARHGAP5 LRRC17 MAP7D1 LZTS2 FHOD1 EGFL7 HOXD9 CD34 OGFOD2 ZNF736P1Y NUP214
